Organism: Homo sapiens
Source: ChEA3 tissue library, hematopoietic
Content: genes co-expressed with the factor in samples of this tissue

Co-expressed genes (300):
BUD31P2, ZNF230, ZNF658B, PPIAP27, RP11-364P2.2, RPSAP52, DSEL, OR6D1P, ZNF286A, AC009500.2, TBC1D3B, DLX2, KRT18P27, MTX3, RP11-20O24.4, CH17-13I23.2, TEX46, HIVEP1, HMGN2P35, AC002543.2, CHRM3, NARS2, RP11-5P22.1, PCDHGA6, FRMPD2,
HINFP, PIK3R4, LSM11, GTF2IRD2, ZNF713, MOGAT3, KCNA6, CYP4B1, RP11-302F12.2, RIC8B, RBM11, RP11-316K19.3, TRIM73, RP11-44F14.1, PDZD7, XPOTP1, DDX10, ANGEL2, CHST6, TCF7L1, RP11-493L12.6, C5AR2, RPL9P30, RP11-700P18.1, ERMP1,
CTA-150C2.20, UNGP1, PCDHGA8, PABIR3, MOBP, ANKS4B, HTR2A, FRG2, PDE4C, SRL, ELF3, TMEM130, CAMK2B, USHBP1, AL358113.1, HAMP, GHR, SLITRK2, MARVELD3, CTD-2245F17.3, TIPE3, ZNF382, TTC16, GREB1, RPS29P6,
TMEM52B, GYG2P1, GALR1, RBM20, RP11-1016B18.1, KCNJ6, HMGB1P39, RP11-90H3.1, BLOC1S2, TSLIG3C, PCDH11Y, SCN3B, PLA2G4C, SAMD5, PCNX4, ADAMTS4, ST8SIA5, RPL7AP66, RP11-120B7.1, LRRC37A5P, TAAR7P, DRC9, WDR62, SYT12, CCDC27,
MPLKIP, RP11-439I14.1, TLCD2, PRR27, GGT6, CHST5, CH17-223I5.7, FXN, RP11-153F5.2, AC137527.2, SLC24A2, AGPAT5P1, AC006335.10, RP5-1193P9.2, CTD-2579N5.4, IGHVII-62-1, RP11-529J17.5, RP11-17E15.1, AC005042.1, AC006499.9, AC007322.5, AC008622.1, AC008641.1, AC011380.1, AC012363.1,
AC016734.1, AC018902.1, AC022210.1, AC026449.1, AC055866.1, AC069499.1, AC073130.2, AC091304.1, AC098784.1, AC104581.1, AC105009.1, AC126407.1, AL049872.1, AL138751.1, AL158839.1, AL356135.1, AP001888.1, CR759815.1, CR847794.1, CT476828.15, CT476828.7, CT476828.8, CTD-2031P19.4, GU182354.5, GU182358.3,
HCG19P, IGHD1-1, IGHD1-14, IGHD1-20, IGHD1-26, IGHD1-7, IGHD1OR15-1A, IGHD1OR15-1B, IGHD2-21, IGHD4-11, IGHD4-17, IGHD4-23, IGHD4-4, IGHD4OR15-4A, IGHD4OR15-4B, IGHD5-12, IGHD5-18, IGHD5-24, IGHD5-5, IGHD5OR15-5A, IGHD5OR15-5B, IGHD6-13, IGHD6-19, IGHD6-25, IGHD6-6,
IGHD7-27, IGHV1OR16-2, IGHVIII-22-2, KRT18P53, NMTRS-TGA3-1, RP1-66C13.2, RP11-145M9.2, RP11-157B13.10, RP11-23E10.5, RP11-324E6.8, RP11-395E19.5, RP11-432M8.4, RP11-435I10.6, RP11-467N20.8, RP11-552E4.4, RP6-166C19.17, RP6-166C19.18, RP6-166C19.20, RP6-166C19.23, RPL41P5, TRBD1, TRDD1, TRDD2, TRDD3, TSPY16P,
USP9YP22, USP9YP24, WI2-1043J20.1, AC087651.1, FXYD6P3, RP11-627K11.5, GS1-388B5.8, RP11-483E23.12, RP11-536P16.11, AC087499.8, CH17-184J24.5, TSPY21P, RP11-507A3.1, GU182354.3, CT47A6, CTD-2057D4.2, AC063956.1, AC063956.2, RP13-177J6.1, RP13-177J6.2, RP11-105L10.1, RP1-37N7.7, AC007557.5, RP11-726G23.8, TSPY18P,
TSPY19P, TRAPPC2P9, ELOCP13, RP11-485B17.12, CYP3A137P, CTB-147N14.7, SSTR2, RP11-42I10.3, KRTAP9-11P, DUX4L12, RP1-202I21.3, FTH1P8, AC010154.2, RP11-1236K1.11, KRTAP5-14P, RP11-492L8.1, AL135842.1, RP11-790L1.3, RP11-564H18.1, RP4-608O15.3, RP11-568A7.1, PRAMEF28P, AP000351.4, RP6-166C19.12, RP6-166C19.13,
RP6-166C19.15, RP6-166C19.16, RP6-166C19.19, RP6-166C19.21, KSR1P1, RP5-1014O16.9, RPS27AP14, RP11-160K17.1, REXO1L4P, ELOCP5, RP1-138A5.2, RP11-932O9.3, RP1-232L24.5, RP11-373F14.2, AC009947.2, RP11-1437A8.7, RP11-23E10.7, GU182353.5, OPA3, SLC25A1P2, GU182355.5, PLA2G12AP2, RP11-657G5.2, RP11-468N14.8, RP11-167H9.1,
RP1-107N3.2, RP11-75A5.1, OR9G2P, RP5-901A4.5, CTC-457E21.7, RP11-144A16.4, ELOCP4, RP1-209B9.2, CTD-2194M22.1, USP9YP8, RP11-700E23.3, RP11-450H5.4, RP11-521D12.4, AC004386.3, RP11-475F14.1, GU182352.6, DENND2A, KCNH6, CA5A, ELOCP10, ELOCP34, RP4-667H12.4, RP11-14J16.1, RP3-393B19.1, RPS3AP4

Transcription factor: ZNF440 (zinc finger protein 440)
